Set: myxoma
Species: Homo sapiens
Database: Harmonizome dataset GeneRIF Biological Term Annotations
Set type: biological term
Association: gene-biological term associations from literature-supported statements describing functions of genes
Measurement: association by literature curation

Genes (17):
AGAP2, AKT1, BAK1, CALB2, CCL2, DHX9, EIF2AK2, GNAS, KIT, PKP2, PLA2G2A, PRKAR1A, SKP1, SLC2A1, THBD, TYMP, VEGFA
